Organism: Canis lupus familiaris
Source: Gene Ontology annotations
Aspect: biological process
Evidence codes: IEA electronic annotation

Genes annotated directly (1):
- SLC5A8 (solute carrier family 5 member 8): involved in, IEA

Further genes annotated to more specific terms (5):
LOC100686848, LOC119866851, SLC16A3, SLC16A7, SLC5A12

GO term: lactate transport
The directed movement of lactate into, out of or within a cell, or between cells, by means of some agent such as a transporter or pore. Lactate is 2-hydroxypropanoate, CH3-CHOH-COOH; L(+)-lactate is formed by anaerobic glycolysis in animal tissues, and DL-lactate is found in sour milk, molasses and certain fruit juices.
Identifier: GO:0015727
Parent terms: is a monocarboxylic acid transport; is a organic hydroxy compound transport
Child terms with annotated genes: lactate transmembrane transport (6)
